# hydrolase activity, acting on acid anhydrides

Organism: Candida parapsilosis CDC317
Source: Gene Ontology annotations
Aspect: molecular function
Evidence codes: IEA electronic annotation

Catalysis of the hydrolysis of any acid anhydride.

Genes annotated directly (2):
- RAD54 (DNA-dependent ATPase): enables, IEA
- SUV3 (ATP-dependent RNA helicase): enables, IEA

Further genes annotated to more specific terms (133):
ADP1, AFG1, AFL1, ARF3, ATM1, BMS1, BRN1, CAF16, CCC2, CCT2, CCT3, CCT5, CCT6, CCT7, CCT8, CDC47, CDC54, CDR1, CDR1B, CDR3, CPAR2_100420, CPAR2_101460, CPAR2_102250, CPAR2_102700, CPAR2_103160,
CPAR2_104890, CPAR2_105400, CPAR2_106360, CPAR2_108630, CPAR2_205140, CPAR2_205440, CPAR2_205610, CPAR2_206320, CPAR2_206930, CPAR2_207430, CPAR2_208840, CPAR2_213010, CPAR2_213440, CPAR2_213880, CPAR2_300400, CPAR2_300720, CPAR2_303950, CPAR2_400300, CPAR2_401910, CPAR2_403840, CPAR2_405280, CPAR2_407110, CPAR2_500770, CPAR2_500780, CPAR2_501100,
CPAR2_501310, CPAR2_503260, CPAR2_600020, CPAR2_600730, CPAR2_601340, CPAR2_603800, CPAR2_700030, CPAR2_703280, CPAR2_703390, CPAR2_801020, CPAR2_801870, CPAR2_801930, CPAR2_802060, CPAR2_808970, CRP1, CTF18, DCP2, DLH1, DRG1, DYN1, ELF1, ENA2, GCD11, GCN20, GDA1,
HAM1, HNT2, HRT2, HST6, KIP2, MCM6, MDL2, MDR1, MEF2, MLH3, MLT1, MODF, MTG2, ORC4, PIF1, PIM1, PMA1, PMC1, PMR1, PR26, PXA1, PXA2, RAD3, RAD51, RAD57,
RAS2, RFC1, RFC2, RFC4, RFC5, RHB1, RIX7, RLI1, ROA1, RPT1, RPT4, RPT5, RPT6, RVB2, SMC1, SMC6, SNQ2, SPF1, SRP101, SRP54, SUP35, TCP1, TEF1, TEF2, TFP1,
YCF1, YCG1, YCS4, YME1, YOR1, YPT53, YPT7, YTA6

Identifier: GO:0016817
Parent terms: is a hydrolase activity
Child terms with annotated genes: hydrolase activity, acting on acid anhydrides, in phosphorus-containing anhydrides (133)
